Seizures
Homo sapiens, miEAA, MNDR precursor

microRNAs (47):
hsa-let-7b, hsa-let-7d, hsa-mir-106b, hsa-mir-130a, hsa-mir-130b, hsa-mir-146a, hsa-mir-15a, hsa-mir-15b, hsa-mir-16-2, hsa-mir-181c, hsa-mir-18b, hsa-mir-192, hsa-mir-196b, hsa-mir-204, hsa-mir-21, hsa-mir-22, hsa-mir-221, hsa-mir-23a, hsa-mir-23b, hsa-mir-29b-1, hsa-mir-301a, hsa-mir-302b, hsa-mir-302d, hsa-mir-30a, hsa-mir-30b,
hsa-mir-335, hsa-mir-340, hsa-mir-342, hsa-mir-3605, hsa-mir-363, hsa-mir-4446, hsa-mir-454, hsa-mir-455, hsa-mir-497, hsa-mir-502, hsa-mir-503, hsa-mir-504, hsa-mir-517a, hsa-mir-517b, hsa-mir-574, hsa-mir-598, hsa-mir-652, hsa-mir-654, hsa-mir-874, hsa-mir-889, hsa-mir-99a, hsa-mir-99b
